GO term: nuclear estrogen receptor binding
Species: Bos taurus
Database: Gene Ontology annotations
Description: Binding to a nuclear estrogen receptor.
Identifier: GO:0030331
Parent terms: is a nuclear receptor binding
Aspect: molecular function
Evidence codes: IBA biological aspect of ancestor; IDA direct assay; IEA electronic annotation; ISS sequence or structural similarity

Genes annotated directly (5):
- NKX3-1 (NK3 homeobox 1): enables, ISS; IEA
- NRIP1 (nuclear receptor interacting protein 1): enables, IBA; IEA
- PAGR1 (PAXIP1 associated glutamate rich protein 1): enables, IBA
- PPID (peptidylprolyl isomerase D): enables, IDA PMID:8514757
- SRARP (steroid receptor associated and regulated protein): enables, IBA

Genes annotated directly: enables, IEA (17):
TRIP4 LATS1 CNOT1 DCAF1 STRN WBP2 LEF1 ESR1 MMS19 DDX54 MED1 DNAAF4 CCDC62 TACC1 ZNF366 NCOA1 DCAF13
